Organism: Homo sapiens
Source: Rat Genome Database disease ontology annotations
Evidence codes: EXP inferred from experiment; IAGP association of genotype and phenotype

Genes annotated directly (1):
- MPI (mannose phosphate isomerase): EXP from CTD; IAGP from ClinVar; IAGP from OMIM; 12 more

Disease: congenital disorder of glycosylation Ib
A congenital disorder of glycosylation I that is characterized by protein-losing enteropathy, cyclic vomiting, profound hypoglycemia, failure to thrive, liver fibrosis, protein-losing enteropathy with hypoalbuminaemia, life-threatening intestinal bleeding of diffuse origin, protein C and S deficiency, low anti-thrombine III levels and has material basis in compound heterozygous mutation in the gene encoding mannosephosphate isomerase on chromosome 15q24.
Identifier: DOID:0080554
Synonyms: carbohydrate-deficient glycoprotein syndrome type 1B; CDG1B; CDG, GASTROINTESTINAL TYPE; CDG Ib; CDGIb; congenital disorder of glycosylation 1b
Parent terms: is a congenital disorder of glycosylation type I; is a autosomal recessive disease
